Organism: Mus musculus
Source: Gene Ontology annotations
Aspect: molecular function
Evidence codes: IEA electronic annotation; ISO sequence orthology

Genes annotated directly (1):
- Kat7 (K(lysine) acetyltransferase 7): enables, IEA; ISO

GO term: histone H3K23 acetyltransferase activity
Catalysis of the reaction: acetyl-CoA + histone H3 L-lysine (position 23) = CoA + histone H3 N6-acetyl-L-lysine (position 23).
Identifier: GO:0043994
Synonyms: histone acetylase activity (H3-K23 specific); histone acetyltransferase activity (H3-K23 specific); histone H3-K23 acetyltransferase activity; histone lysine N-acetyltransferase activity (H3-K23 specific)
Parent terms: is a histone H3 acetyltransferase activity
